Gene set: Abdominal Pain
Species: Homo sapiens
Database: Enrichr library DisGeNET
Set type: genes associated with a disease
Resource: https://www.disgenet.org

Genes (152):
ABCA1, ABCG5, ABCG8, ADA2, ALAD, ALDOB, APC, BAZ1B, BDNF, BMPR1A, BRCA1, BRCA2, C4A, CACNA1A, CASR, CCR1, CD55, CDKN2A, CEL, CFTR, CLDN16, CLIP2, CPA1, CPOX, CTLA4,
CTNNB1, CTRC, DIS3L2, DNASE1L3, ECE1, EDN3, EDNRB, ELN, EPCAM, EPOR, ERAP1, EWSR1, F5, FAN1, FAS, FSHR, GBA1, GCGR, GDNF, GFRA2, GHSR, GLA, GNA11, GPC3, GPI,
GTF2I, GTF2IRD1, H19, HBB, HFE, HLA-B, HLA-DPB1, HMBS, HPS1, IFNA2, IL10, IL12A, IL12A-AS1, IL23R, JAK2, KLRC4, KRAS, LIMK1, LPL, MCM6, MEFV, MET, MLH1, MLH3, MLYCD,
MPL, MSH2, MSH6, MT-CO1, MT-CO2, MT-CO3, MT-ND1, MT-ND4, MT-ND5, MT-ND6, MT-TF, MT-TH, MT-TL1, MT-TQ, MT-TS1, MT-TS2, MT-TW, MVK, NLRP12, NLRP3, NME1, NRTN, OCLN, OPLAH, OPRM1,
PALB2, PALLD, PIGT, PIK3CA, PMS1, PMS2, POLG, POU6F2, PPOX, PPY, PRSS1, PRSS2, PRTN3, PTPN22, REST, RET, RFC2, RRM2B, SAA1, SCARB2, SCN5A, SDHB, SDHC, SDHD, SEMA3C,
SEMA3D, SERPING1, SLC25A26, SLC40A1, SMAD4, SOX10, SPINK1, STAT4, STK11, TAC1, TBL2, TET2, TGFBR2, TLR4, TNFRSF1A, TP53, TRIP13, TRPV1, TSC1, TSC2, TYMP, UBAC2, UGT1A, UGT1A1, UGT1A6,
UGT1A7, WT1
